Organism: Homo sapiens
Source: Harmonizome dataset Reactome Pathways
Set type: pathway
Association: protein-pathway associations from curated pathways
Measurement: association by literature curation

Genes (11):
- TNFRSF10B (TNF receptor superfamily member 10b)
- FAS (Fas cell surface death receptor)
- RIPK1 (receptor interacting serine/threonine kinase 1)
- FASLG (Fas ligand)
- CFLAR (CASP8 and FADD like apoptosis regulator)
- TRADD (TNFRSF1A associated via death domain)
- TRAF2 (TNF receptor associated factor 2)
- FADD (Fas associated via death domain)
- CASP8 (caspase 8)
- TNFSF10 (TNF superfamily member 10)
- TNFRSF10A (TNF receptor superfamily member 10a)

Set: Caspase-8 activation by cleavage
